# Osteocyte, Bone

Organism: Mus musculus
Source: CellMarker 2.0
Tissue: Bone
Condition: normal

Marker genes (11):
- Spp1 (secreted phosphoprotein 1): experiment (PMID 32097654)
- Bglap (bone gamma carboxyglutamate protein): experiment (PMID 32097654)
- Dmp1 (dentin matrix protein 1): experiment (PMID 23583750, 27109824)
- beta-catenin: experiment (PMID 24333171)
- Mepe (matrix extracellular phosphoglycoprotein with ASARM motif (bone)): experiment (PMID 27109824)
- Ibsp (integrin binding sialoprotein): experiment (PMID 32097654)
- Cd86 (CD86 antigen): experiment (PMID 32097654)
- Sost (sclerostin): experiment (PMID 22549931, 24333171, 27109824, 28254365)
- Pdpn (podoplanin): reported as E11; experiment (PMID 27109824)
- osteocalcin: experiment (PMID 28254365)
- Cd14 (CD14 antigen): experiment (PMID 32097654)

Cell Ontology: CL:0000137
Papers: Matrix metalloproteinase-13 is required for osteocytic perilacunar remodeling and maintains bone fracture resistance. Journal of bone and mineral research : the official journal of the American 2012 (PMID 22549931) | Constitutive protein kinase A activity in osteocytes and late osteoblasts produces an anabolic effect on bone. Bone 2013 (PMID 23583750) | Estrogen receptor alpha in osteocytes regulates trabecular bone formation in female mice. Bone 2013 (PMID 24333171) | Isolation of osteocytes from human trabecular bone. Bone 2016 (PMID 27109824) | Macrotopographic closure promotes tissue growth and osteogenesis in vitro. Acta biomaterialia 2017 (PMID 28254365) | Cellular Heterogeneity and Lineage Restriction during Mouse Digit Tip Regeneration at Single-Cell Resolution. Developmental cell 2020 (PMID 32097654)
